# phosphatidylinositol-4,5-bisphosphate phospholipase C activity

Organism: Macaca mulatta
Source: Gene Ontology annotations
Aspect: molecular function
Evidence codes: IBA biological aspect of ancestor; IEA electronic annotation; ISS sequence or structural similarity

Catalysis of the reaction: a 1,2-diacyl-sn-glycero-3-phospho-(1D-myo-inositol-4,5-bisphosphate) + H2O = 1D-myo-inositol 1,4,5-trisphosphate + a 1,2-diacyl-sn-glycerol + H+.

Genes annotated directly (3):
- PLCB1 (phospholipase C beta 1): enables, IEA; ISS; IBA
- PLCB2 (phospholipase C beta 2): enables, IEA; IBA; ISS
- PLCG2 (phospholipase C gamma 2): enables, IBA; IEA; ISS

Genes annotated directly: enables, IEA; IBA (8):
- PLCB4 (phospholipase C beta 4)
- PLCD1 (phospholipase C delta 1)
- PLCD4 (phospholipase C delta 4)
- PLCE1 (phospholipase C epsilon 1)
- PLCH1 (phospholipase C eta 1)
- PLCH2 (phospholipase C eta 2)
- PLCL1 (phospholipase C like 1 (inactive))
- PLCL2 (phospholipase C like 2)

Genes annotated directly: enables, IBA; IEA (4):
PLCB3 PLCD3 PLCG1 PLCZ1

Genes annotated directly: enables, IEA (4):
- CHRM3 (cholinergic receptor muscarinic 3)
- CHRM5 (cholinergic receptor muscarinic 5)
- CCR1 (C-C motif chemokine receptor 1)
- CCL5 (C-C motif chemokine ligand 5)

Identifier: GO:0004435
Synonyms: 1-phosphatidylinositol-4,5-bisphosphate phosphodiesterase activity; phosphatidylinositol-4,5-bisphosphate phospholipase C-type activity
Parent terms: is a C-type glycerophospholipase activity
